GO term: regulation of neuronal signal transduction
Species: Sus scrofa
Database: Gene Ontology annotations
Description: Any process that modulates the frequency, rate or extent of neuronal signal transduction.
Identifier: GO:1902847
Parent terms: is a regulation of signal transduction
Regulates: regulates neuronal signal transduction
Aspect: biological process
Evidence codes: IEA electronic annotation

Genes annotated directly (1):
- CLU (clusterin): involved in, IEA
